Relations of Homo sapiens RSRC2 in MSigDB transcription factor motif sets, through Pathway Commons

RSRC2 has its expression controlled by E2F1; GCM1; HSF1; PAX4; TFDP1; YY1.